Gene set: tfap4
Organism: Homo sapiens
Source: Harmonizome dataset GeneRIF Biological Term Annotations
Set type: biological term
Association: gene-biological term associations from literature-supported statements describing functions of genes
Measurement: association by literature curation
transcription factor AP-4 (activating enhancer binding protein 4). Transcription factors of the basic helix-loop-helix-zipper (bHLH-ZIP) family contain a basic domain, which is used for DNA binding, and HLH and ZIP domains, which are used for oligomerization. Transcription factor AP4 activates both viral and cellular genes by binding to the symmetrical DNA sequence CAGCTG (Mermod et al., 1988 [PubMed 2833704]; Hu et al., 1990 [PubMed 2123466]).[supplied by OMIM, Jul 2009] (NCBI Entrez Gene Database, 7023)

Genes (2):
- BTRC (beta-transducin repeat containing E3 ubiquitin protein ligase)
- TFAP4 (transcription factor AP-4)
